Transcription factor: pqn-85 (Nipped-B-like protein scc-2)
Species: Caenorhabditis elegans
Database: TFLink, small- and large-scale evidence

Targets (371):
aakg-1, aars-2, abhd-11.2, acs-19, act-1, act-2, act-3, act-4, adm-2, aha-1, ahcy-1, ain-1, ajm-1, alg-1, alg-2, alg-5, apa-2, apg-1, aqp-2, arf-1, asb-2, atad-3, atp-6, atx-2, bag-1,
bet-2, brc-1, btbd-10, calu-1, cank-26, cap-2, cbp-1, cct-1, cdc-48.1, cec-5, ced-9, ceh-20, ceh-38, cept-2, chaf-2, chd-7, chst-1, cJTB-like, cki-1, clec-104, clec-126, cls-2, cnk-1, cnnm-2, coel-1,
cogc-3, col-38, col-52, col-72, coq-3, cox-5A, cox-5B, cox-6A, cox-6B, crt-1, ctc-3, ctf-4, cyc-2.1, cye-1, CYTB, daf-19, ddp-1, ddr-2, dhhc-9, dhs-8, din-1, dip-2, dlc-1, dld-1, dlg-1,
dnj-13, dnj-19, dnj-28, dnj-9, dos-2, dpy-23, dpy-27, drap-1, drr-2, dyn-1, ears-2, eat-16, eat-6, ech-2, ech-5, eef-1A.1, eef-1G, eel-1, egg-5, egl-27, egl-30, egl-4, egl-44, eif-3.B, ekl-4,
elt-6, enpl-1, enu-3.1, eor-2, epc-1, epg-7, epg-9, epn-1, fbxb-58, fbxb-85, fce-2, fib-1, flcn-1, ftt-2, gbf-1, gcy-33, gfi-3, gmeb-1, gmps-1, grk-1, gsa-1, gsp-1, gst-27, gtsf-1, hex-3,
hil-4, hil-7, hip-1, his-1, his-11, his-2, his-24, his-3, his-4, his-48, his-72, hmg-1.1, hmg-1.2, hrg-1, hsp-1, hsp-16.2, hsp-16.41, hsp-3, hsp-60, hsp-90, hsr-9, htz-1, icd-1, icd-2, ife-4,
ifet-1, iff-2, immp-1, imp-2, ins-39, ints-4, ipla-6, jmjd-4, jtr-1, jun-1, kin-20, kin-29, klc-1, larp-1, ldb-1, let-526, let-70, lev-9, lin-13, lin-17, lin-23, lin-46, lin-5, lin-53, lin-54,
lin-59, lin-66, lit-1, lsy-2, malt-1, manf-1, mans-3, mask-1, mdl-1, mdt-1.2, mdt-6, mev-1, mex-1, mif-4, mig-17, mig-38, mig-5, miz-1, mlc-5, mnk-1, mob-3, mog-4, mom-1, mrck-1, mrpl-32,
mrps-28, mtcu-2, mtm-3, mtr-4, mut-15, myrf-2, ND4, ndk-1, nduf-2.2, nfyc-1, nhl-2, nhr-255, nhr-32, nhr-35, nhr-47, nhr-48, nhr-49, nifk-1, nipi-3, nmat-2, nol-10, npp-3, npp-6, npp-7, npp-8,
nra-2, nrde-2, nspc-17, ntl-11, nurf-1, otub-1, otub-2, pab-2, pbrm-1, pck-2, pcn-1, pcrg-1, pde-12, pde-6, pdhk-2, pdi-2, pdi-3, pigl-1, plrg-1, pot-3, pph-4.1, ppm-2, pqn-21, pqn-42, pqn-51,
pqn-87, ptrn-1, puf-9, rab-11.1, rab-14, rab-5, rab-7, rae-1, ran-5, rbm-39, rbr-2, reps-1, rfc-4, rom-4, rpl-12, rpl-15, rpl-18A, rpl-3, rpl-35, rpl-5, rpl-7, rpl-7A, rps-12, rps-18, rps-19,
rps-20, rps-24, rps-27, rps-28, rps-3A, rpt-4, rsd-3, rsp-1, rsp-2, rsp-8, sar-1, sco-1, scpl-3, sec-15, sec-61.A, sec-61.B, sec-61.G, sem-5, serp-1.1, set-16, set-21, set-26, set-4, sgt-1, ska-3,
sms-2, smu-1, snf-1, snf-7, snr-4, snrp-40.1, sop-2, spat-1, spc-1, spd-5, sre-1, sre-23, srh-2, sti-1, sup-37, supr-1, syd-2, syf-2, sym-4, syx-5, tag-266, tag-267, tag-340, tasp-1, tba-2,
tcab-1, tent-5, tlp-1, tmed-10, top-2, tos-1, trap-3, trm-2A, tsp-21, ttb-1, ttc-7, tub-2, twf-2, twk-5, ubc-3, ubq-1, ubql-1, uggt-1, ugt-50, unc-11, unc-112, unc-115, unc-14, unc-16, unc-23,
unc-40, unc-60, unc-73, unc-85, unc-89, usp-39, vamp-8, vpr-1, vps-25, vps-32.1, wapl-1, wip-1, wrt-3, wts-1, wwp-1, xbp-1, zfp-1, zfp-3, zip-2, znf-207, ztf-7
